# BMS 453

Organism: Homo sapiens
Source: Probes & Drugs

Targets (5):
- NR2E1 (nuclear receptor subfamily 2 group E member 1): biochemical pActivity 6.7
- RARA (retinoic acid receptor alpha): biochemical pActivity 8.11
- RARB (retinoic acid receptor beta): biochemical pActivity 7.78
- RARG (retinoic acid receptor gamma): biochemical pActivity 7.76
- RXRA (retinoid X receptor alpha): biochemical pActivity 8.11
